# ZNF700 (zinc finger protein 700)

Organism: Homo sapiens
Source: ChEA3 tissue library, muscle
Content: genes co-expressed with the factor in samples of this tissue

Co-expressed genes (300):
SREK1, ZNF451, TENT2, SPICE1, PPP1R12A, DMTF1, ZNF655, ATR, PIK3C2A, HEATR5B, ZNF852, USP45, ZNF292, RBM39, ZNF140, AHI1, BRAF, COP1, CEP295, TBL1XR1, THOC1, ODR4, FUBP1, ITCH, TRPM7,
MIER3, POLI, AFF4, AQR, MSH3, RELCH, TRIM33, GDAP2, BRWD3, RPGR, MYSM1, MKLN1, SRPK2, NUFIP2, CCNT2, CPLANE1, WRN, ZDHHC17, SCAF11, RLIM, ALMS1, USP34, SF3B1, PHF3, ARHGAP5,
RUFY2, ERCC6L2, ANKRD17, PAN3, ATAD2B, DMXL2, ATM, MON2, CSNK1G3, GOLGB1, PARP8, PDS5A, ZBTB35, BDP1, AFTPH, NF1, ANAPC4, PLEKHA3, PTAR1, NSD3, C2CD5, VPS54, SCLT1, AKAP11, GTF3C3,
RLF, CBLB, SELENOI, OGA, EFCAB13, INTS8, OTULIN, ZNF800, SUPT20H, SENP6, ZNF441, ZNF143, PHIP, SENP1, DCLRE1C, COG3, ATF2, DMXL1, ANKRD36, TEX10, MAP3K2, NFAT5, SUPT3H, ZFC3H1, DNAJB14,
ARFGEF1, BMP2K, THOC2, BLTP3B, AP000769.1, CHD9, CNTRL, SMCHD1, ITPR2, TTC14, STAM2, NPAT, ATP11B, ROCK1, BOD1L1, NKTR, CEP120, PDS5B, RALGAPB, CDC73, ZBTB24, FER, NCBP1, ZNF207, CDK13,
PIKFYVE, FIP1L1, NOTCH2NLA, BAZ1A, TIMM10B, DCUN1D4, TASOR2, CDC42BPA, CEP95, MARCHF1, TMEM135, CCNT1, ZNF644, LPGAT1, PHF14, QSER1, WDFY3, ACAP2, KATNAL1, ZC3H14, PAXBP1, MINDY2, PRR14L, UBA6, CNTLN,
BTAF1, CFAP97, RSF1, ZNF136, SETX, CLOCK, LRBA, CTDSPL2, XRN1, ZNF81, GCC2, ATF6, PTBP3, NUP107, DENND4C, ZNF841, RBAK, PDZD8, FBXO38, ZNF484, OFD1, SENP5, HACE1, RFX3, ULK4,
ANKRD36C, CEP290, ZSCAN12, PHF20L1, ZMYM6, TPR, TAF2, CHD1, LEMD3, SBF2, RO60, SLK, PWWP2A, ZNF148, SNAPC3, PIK3C3, ZFYVE16, AC159540.14, ZNF12, PTK2, CD2AP, RAB3GAP2, KDM4C, NIPBL, MAGI3,
RASSF8, ZZZ3, SMC6, ZMYM4, ARID4B, NPHP3, CEP162, ATP7A, KMT2E, POLK, UBR5, PAPOLG, WASHC4, FOXP1, CH17-64J14.4, TMEM41B, RNF19A, CC2D2A, DGKH, FRYL, ZBTB11, CEP192, TMEM161B, ZNF823, LCORL,
EBLN2, PTEN, AC092881.1, CPAP, PTBP2, RBM27, BBX, TASOR, BIRC6, BBS9, HERC4, ZNF121, WDR11, ZNF587B, PHC3, SOCS4, PFN1P2, WAPL, NCR3LG1, DGKE, WDR75, ZNF559-ZNF177, RASA2, HSPA4, ETNK1,
RAPGEF6, MIER1, FNDC3A, PBRM1, CRYZP1, DDX18P1, HMGN1P8, LIN7C, ZNF654, CDK12, USP3, PAPOLA, THADA, ARID2, ANKRD44, UTRN, CCDC6, SMARCA5, MIS18BP1, SNX14, PKN2, MALT1, CRLF3, ETV7, TNKS,
LYST, ZNF277, ZNF544, ZDHHC21, CCDC50, ZBTB41, DDX6, PANK3, ZNF525, TRIP12, INTS6, BNIP3P40, CAST, TENT4B, ZNF227, WAC, RC3H2, JMJD1C, TRAF3IP2, U2SURP, CLHC1, TRIT1, CCDC88A, ARFGEF2, APLF
